Organism: Arabidopsis thaliana
Source: Gene Ontology annotations
Aspect: molecular function
Evidence codes: IBA biological aspect of ancestor; IEA electronic annotation

Genes annotated directly: enables, IEA; IBA (9):
- OPT1
- OPT2
- OPT3
- OPT4
- OPT5
- OPT6
- OPT7
- OPT8
- OPT9

Genes annotated directly: enables, IEA (9):
- AT5G45450
- YSL1 (YELLOW STRIPE like 1)
- YSL2 (YELLOW STRIPE like 2)
- YSL3 (YELLOW STRIPE like 3)
- YSL4 (YELLOW STRIPE like 4)
- YSL5 (YELLOW STRIPE like 5)
- YSL6 (YELLOW STRIPE like 6)
- YSL7 (YELLOW STRIPE like 7)
- YSL8 (YELLOW STRIPE like 8)

Further genes annotated to more specific terms (18):
AT1G22540, ABCB28, AT1G72125, AT3G53960, AT5G46040, PTR2, PTR1, AT1G22550, AT2G40460, AT1G72140, AT1G22570, PTR5, AT1G72120, PTR3, AT3G54450, AT2G37900, AT1G72130, AT5G14940

GO term: oligopeptide transmembrane transporter activity
Enables the transfer of oligopeptides from one side of a membrane to the other. Oligopeptides are molecules that contain a small number (2 to 20) of amino-acid residues connected by peptide linkages.
Identifier: GO:0035673
Parent terms: is a transmembrane transporter activity
Child terms with annotated genes: high-affinity oligopeptide transmembrane transporter activity (1); ABC-type oligopeptide transporter activity (1); tripeptide transmembrane transporter activity (17); dipeptide transmembrane transporter activity (17)
